Organism: Drosophila melanogaster
Source: FlyEnrichr library GO Biological Process GeneRIF Predicted zscore
Set type: genes predicted for the term from their co-expression with genes already linked to it

Genes (89):
Adgf-A, Als2, Arp2, ATP8B, C1GalTA, CG3632, CG42637, CG6178, cnc, crq, dia, dl, drpr, Efr, egh, Esyt2, et, Galphaf, Gpat4, Graf, Gyc76C, gzl, Hip14, Hnf4, Hr96,
Icmt, Idgf1, Idgf2, Idgf3, Idgf6, Ilp6, Indy, Ipk2, Ire1, Irk1, Khc, l(2)gd1, LanB1, LanB2, Lip4, LKRSDH, Lsd-2, mnd, Mondo, mop, MTF-1, mthl10, Mtpalpha, Mtpbeta, Myd88,
Myo31DF, Myo61F, mys, p38a, p38b, pelo, pes, PGRP-LB, PGRP-LC, PGRP-LE, PGRP-LF, Pld, Prestin, puc, Rab6, Rel, Rho1, Rme-8, SCAR, scb, schlank, shd, sktl, SPARC, Sply,
Spn42Da, SREBP, Stat92E, Su(dx), subdued, Syx13, Tak1, Tango1, Tig, TM9SF2, Trpml, twf, WASp, whd

Gene list: sphingosine biosynthetic process (GO:0046512)
